Organism: Homo sapiens
Source: Rat Genome Database disease ontology annotations
Evidence codes: IAGP association of genotype and phenotype

Genes annotated directly (1):
- FDX2 (ferredoxin 2): IAGP from OMIM

Disease: episodic mitochondrial myopathy with optic atrophy and reversible leukoencephalopathy
A multiple mitochondrial dysfunctions syndrome characterized by childhood onset of progressive muscle weakness and exercise intolerance, with episodic exacerbation, that has material basis in homozygous mutation in the FDX2 gene on chromosome 19p13. Additional more variable features include optic atrophy, reversible leukoencephalopathy, and later onset of a sensorimotor polyneuropathy.
Identifier: DOID:0070734
Synonyms: Episodic mitochondrial myopathy with or without optic atrophy and reversible leukoencephalopathy; MEOAL; MMDS8; Multiple mitochondrial dysfunctions syndrome 8
Parent terms: is a autosomal recessive disease; is a multiple mitochondrial dysfunctions syndrome; is a optic atrophy; is a mitochondrial myopathy; is a Leukoencephalopathies
